Gene set: response to testosterone
Species: Homo sapiens
Database: Harmonizome dataset GO Biological Process Annotations
Description: Any process that results in a change in state or activity of a cell or an organism (in terms of movement, secretion, enzyme production, gene expression, etc.) as a result of a testosterone stimulus. (Gene Ontology, GO_0033574)
Link: http://amigo.geneontology.org/amigo/term/GO:0033574
Set type: biological process
Association: gene-biological process associations from curated gene annotations
Measurement: association by literature curation

Genes (26):
DUSP1 CA9 PSPH AVP UTS2 ELK1 EDN1 PLN CALR TSPO CAD THBS1 AACS DEFB1 GBA1 BGLAP KCNJ11 EPO MTAP MSTN HOXB13 RPS6KB1 CDK4 NKX3-1 SRD5A2
BAD
